Organism: Canis lupus familiaris
Source: Gene Ontology annotations
Aspect: biological process
Evidence codes: IEA electronic annotation

Genes annotated directly (1):
- MTTP (microsomal triglyceride transfer protein): involved in, IEA

Further genes annotated to more specific terms (10):
ABCA1, ABCA7, APOA1, APOA2, APOB, APOE, APOM, DGAT1, LPCAT3, SOAT2

GO term: plasma lipoprotein particle assembly
The non-covalent aggregation and arrangement of proteins and lipids to form a plasma lipoprotein particle.
Identifier: GO:0034377
Parent terms: is a protein-lipid complex assembly; is a plasma lipoprotein particle organization; part of regulation of plasma lipoprotein particle levels
Child terms with annotated genes: chylomicron assembly (1); very-low-density lipoprotein particle assembly (4); high-density lipoprotein particle assembly (6)
